# Neutrophilic dermatosis acute febrile

Organism: Homo sapiens
Source: Enrichr library Rare Diseases AutoRIF Gene Lists
Set type: genes associated with a disease
Resource: https://amp.pharm.mssm.edu/geneshot/

Genes (27):
ABO, BCR, BRAF, C3, CAPS, CAPS2, CASP1, CD34, CD4, CRP, CSF3R, CXCL8, FLT3, IL17C, INHA, JAK2, KIT, KY, LAT, MEFV, MPO, MSN, NLRP3, POMC, PTGS2,
SDC1, TNF
